GO term: rhombomere formation
Species: Danio rerio
Database: Gene Ontology annotations
Description: The process that gives rise to the rhombomere. This process pertains to the initial formation of a structure from unspecified parts. Rhombomeres are transverse segments of the developing rhombencephalon. Rhombomeres are lineage restricted, express different genes from one another, and adopt different developmental fates.
Identifier: GO:0021594
Parent terms: is a anatomical structure formation involved in morphogenesis; part of rhombomere morphogenesis
Child terms with annotated genes: rhombomere boundary formation (9); rhombomere 4 formation (1)
Aspect: biological process
Evidence codes: IMP mutant phenotype

Genes annotated directly (1):
- spry4 (sprouty homolog 4 (Drosophila)): acts upstream of or within, IMP PMID:21177344

Further genes annotated to more specific terms (10):
efnb2a, egr2b, epha4a, hoxb1b, mafba, med12, mib1, notch1b, rfng, sfpq
